MSppaaa
Caenorhabditis elegans, WormBase anatomy annotations

embryonic cell

Identifier: WBbt:0005925
Parent terms: is a embryonic cell

Genes expressed here (3):
- egl-18 (Putative transcription factor egl-18): WBPaper00004833
- hlh-2 (Helix-loop-helix protein hlh-2): WBPaper00002826
- elt-6 (Transcription factor elt-6): WBPaper00040986; WBPaper00004833

Genes expressed here: WBPaper00040986 (12):
- cdc-5L (Cell division cycle 5-like protein)
- ceh-21 (Homeobox protein ceh-21)
- lin-26 (Transcription factor lin-26)
- egl-27 (Egg-laying defective protein 27;GATA-type domain-containing protein)
- C25D7.10 (TPT domain-containing protein)
- dhhc-10 (Palmitoyltransferase)
- sup-37 (C2H2-type domain-containing protein)
- saeg-2 (Suppressor of activated egl-4 protein 2)
- myrf-2 (Myelin regulatory factor homolog 2, N-terminal)
- die-1 (C2H2-type domain-containing protein)
- eef-1A.1 (Elongation factor 1-alpha)
- ceh-41 (Homeobox domain-containing protein)
